response to fenofibrate
Macaca mulatta, Gene Ontology annotations

Any process that results in a change in state or activity of a cell or an organism (in terms of movement, secretion, enzyme production, gene expression, etc.) as a result of a fenofibrate stimulus.

Identifier: GO:1901557
Parent terms: is a response to ether; is a response to ketone
Aspect: biological process
Evidence codes: IEA electronic annotation

Genes annotated directly (1):
- ABCB4 (ATP binding cassette subfamily B member 4): involved in, IEA
